GO term: negative regulation of maintenance of mitotic sister chromatid cohesion
Species: Saccharomyces cerevisiae S288C
Database: Gene Ontology annotations
Description: Any process that decreases the extent to which the association between sister chromatids of a replicated chromosome is maintained during a mitotic cell cycle.
Identifier: GO:0034183
Parent terms: is a negative regulation of maintenance of sister chromatid cohesion; is a regulation of maintenance of mitotic sister chromatid cohesion
Regulates: negatively regulates maintenance of mitotic sister chromatid cohesion
Aspect: biological process
Evidence codes: IGI genetic interaction; IMP mutant phenotype

Genes annotated directly (1):
- RAD61 (Rad61p): involved in, IGI with ECO1 PMID:22901742; IMP PMID:22901742; IMP PMID:23219725
